GO term: carbon dioxide binding
Species: Mus musculus
Database: Gene Ontology annotations
Description: Binding to carbon dioxide.
Identifier: GO:1902670
Synonyms: CO2 binding
Parent terms: is a small molecule binding
Aspect: molecular function
Evidence codes: NAS non-traceable author statement

Complexes and other annotated entities (2):
- Embryonic hemoglobin complex: enables, NAS PMID:7008862
- Early embryonic hemoglobin complex: enables, NAS PMID:7008862
